# macrophage cell line

Organism: Homo sapiens
Source: Harmonizome dataset TISSUES Text-mining Tissue Protein Expression Evidence Scores
Set type: tissue
Association: protein-tissue associations from automated text-mining of biomedical literature
Measurement: association by text-mining

Genes (726):
PTGS2 NOS2 TNF TLR4 HDAC11 NFKBIA NFATC1 IL6 IL1B CTSK TLR2 JUN MYD88 HMOX1 ABCA1 ACP3 MAPK8 STAT1 TNFSF11 TRAF6 HMGB1 AKT1 CSF1 TLR9 MMP9
DCSTAMP SCARB1 TLR3 LY96 NFAT5 MAPK3 APOE CCL2 IRAK1 MAPK14 CALCR IL10 FOS ABCG1 CASP3 REL TNFRSF11B LAMP1 MRC1 IRF3 CSF1R SCARB2 SYK CD36 IL1A
TLR6 SRC LPA JAK2 PPARG PON2 DECR1 STAT3 RELA SLC11A1 CARD17P SOD2 IRF1 CREB1 DDX41 APOA1 NFKBIB SPG7 KLHL25 TLR1 TLR7 ICAM1 CD86 CCL3 CAT
SOCS3 ALOX5 MPO ANXA5 CXCL10 CSF2 TGFB1 SLC40A1 OCSTAMP NFE2L2 OSCAR LPL IL4 IL12B STX18 RAC3 RAC1 CD40 PLA2G1B ALB IKBKB IFNA1 ACP5 PTGS1 PARP1
ANTXR1 P2RX7 CD80 TNFRSF11A SP110 MAP2K1 MAP3K7 HCK OLR1 TCIRG1 FGR HAMP LDLR NOC4L CEBPD AIM2 CD4 ZHX2 IFNB1 BAX TIRAP MAP2K3 DTWD2 MARCKSL1 IRAK4
PTGES CXCL8 SLC11A2 RHAG ETS2 TNFRSF1A HSF1 FAU ATP6V0D2 RAB21 MAP3K8 TREM1 STAT6 IL36G CDC42 TLR5 GPX5 GPX4 CLCN7 KEAP1 CXCL9 PTPRD OSTM1 ARG1 GPX1
HSPA4 DRG1 TFRC ITGAM SPI1 IFIT1 NLRC5 PTPN12 PTPN3 STING1 CEBPB CASP9 FTL ATG5 KAT5 PTPN11 FTH1 CCL5 ELANE NAA50 JAK1 TYROBP PSMC6 TSPO GPAT3
LCE1C TXN PLA2G4A CASP8 SOCS1 CIITA CXCL2 IFT70B MITF CA2 LYZ PLAU CCL13 HSPD1 IREB2 CLEC7A CD68 VCAM1 HIGD2A APOB TNFSF18 CD14 CTSS SPIRE1 JUNB
NOX1 FN1 RAB20 CEL SH3BP2 NLRP3 RP9 RPS6KA5 CD53 ODC1 IFIT2 PLG CSK LGALS3 RETREG3 HDAC9 C5AR1 PLA2G10 NOS3 PON1 BCKDHA PLA2G2A CTSD PTPRO DNAH8
GBP1 OR1L1 FCGR1A VILL GAPDH CCL7 RAPGEF3 CD276 RIPK1 MMP2 DDIT3 SEH1L SIRPA OSBPL8 NR3C1 DUSP1 FEM1A SPP1 ELAVL1 GSR MSR1 MIF CARHSP1 TAB3 LYN
LCN9 MMP3 BTK CCND1 DEFB123 AIFM1 SIK3 CALM3 CALM2 CALM1 FOSL1 ATF6 CYB561A3 ACOD1 ANTXR2 HNRNPL CPXM1 FFAR4 MIR146A LGALS4 SEBOX IL2 TBK1 MTOR INPP5D
MMD2 PLD2 GCH1 MST1 GPNMB IRF8 TMEM126A FCGR2B PPARA GAB2 LIPE IL23A ANXA1 HLA-B GCLC MAPKAPK2 SP1 EEA1 DEFB114 ACTG1 EGR1 ESR1 PSMB10 SFTPD PXN
RAB40C SLPI ZFP36L1 IRAK3 AIF1 FDPS ALPG TP53 DUSP2 ALPL ALPP EIF2AK3 JUND PPP2R2D RHPN1 CISH RAP1A GPR68 PTGER4 CAMK2B NR1H3 MARCHF3 LRPAP1 CCL4 CTSL
TRIM22 TENT4A IRF6 MAPT ZSCAN10 FYCO1 NFE2 DUSP8 FBXO9 MEFV CXCL1 CD9 TCERG1L BMP2 ACTB CXCL11 RIGI SH3GL2 TF TNFRSF18 RGS1 GPR18 LBP ANAPC16 ARL6IP4
RGS2 NFATC2 LAMP2 KLF4 AGER LRG1 GOT2 IFNAR2 NOX3 GPLD1 NINJ1 PLD1 IFNGR1 VEGFC EIF3CL PNPLA2 PIK3CB FCGR2A CREBBP IPO7 BCL2L1 AP3M2 CD44 HIF1A CCR1
GPR63 CCL22 MERTK CBL NFKBIZ PIAS3 IL17A PTBP1 IL36R ADAM17 VLDLR CSN1S1 MAST3 CD300LF ARHGEF5 CEP120 ISOC1 PRDX1 ZBP1 SLC37A2 HIGD1A EFEMP1 RAB30 LOX GTPBP1
LITAF CCR2 ARL8B IFNG WAS RHOU ATIC CAMP IFI16 DVL2 AKR1B1 CANX TRAF1 PTBP2 KDM8 CALML3 BECN1 BNIP3 SPON2 ADSL PSG6 P2RY6 NOD2 CTRL VEGFA
ASL DEF6 PIAS1 CCR5 GTPBP2 SLC5A3 CXCL14 HOOK3 FADD HERC4 DNAJC7 CX3CL1 VIPR1 TLR8 F3 TAB1 BMP6 SIGLEC15 TNFRSF1B GUSB INS IL11 JDP2 PTGDS TUT4
SLAMF8 EIF4EBP1 ACTA1 IL34 DOK2 IMMT CAV1 CD79A ZFAND5 TFEC PRDX5 ATF2 GADD45B MMP12 CD163 GOT1 MAPK1 ATG9A ISG15 M6PR TYK2 EIF3C IRF7 HNRNPD GBP5
CNR2 C1QTNF6 TIMP1 ABHD12 MEST CDC42EP5 SIRT2 CTSB TMEM176B CCL20 CDK4 SAG CAMK2G ESX1 SIRT1 SAA1 ITGB3 H3-7 RAC2 NPS ADORA3 XBP1 CNPY3 H3-3A H3-3B
MAP2K4 WDR13 SDHB PTS GNG12 CCL4L2 IL12RB1 MAP3K5 NOD1 PLA2G7 RHOB ARAF DEFB126 SERPINE1 CCL4L1 ATM DUSP4 FYB1 CCL17 HDC PLEKHO1 ANGPTL4 SCARF1 MCRIP2 OSTC
MYBBP1A RUNX2 IL1RN MAP4 PDE4A IRF5 SLC6A6 GSTA3 SPON1 GSTA4 PLCG1 LCN2 GSTA2 FASLG NFKBID RAB37 RAB33A RPL26 RPL7P32 GSTA1 LAPTM5 LANCL2 UFM1 PPCDC MMP1
CERK BGLAP ACO2 CD81 CNR1 STARD10 CORO1A MAPK9 PTHLH CPD MMP13 OSBPL3 HSP90AA1 CCL24 ERN1 CAMKK2 TAGAP SIGIRR GABARAP PTPN1 TRPV2 ZSCAN1 TNFSF9 RASSF6 IL18
CX3CR1 PLIN2 ATF3 ITGA2 SSR1 PCSK1 PKN2 TPST1 MIXL1 C3 MAP2K2 FTSJ1 RPS6KA1 APOH TRIO SLC15A3 ACE2 NCF1C NCF1 DDR1 AKAP5 COLEC12 SMPD2 PDXK H2BC26
H2BC18 H2BC9 H2BC5 PLEC H2BC1 IRAK2 CIMIP1 PKD2L1 ELOVL4 H2BC4 H2BC7 SMOX LIPA NFKB1 PRCP ERP29 OSM PCTP PDCD5 STIP1 SPINK5 SUCLG2 SLC39A4 B4GALNT2 E2F5
PLCG2 MSRA F9 ART1 LEPR ALDH3A1 PTPRC SLC30A1 PDP1 BDKRB1 NOS1 SERPINA2 YKT6 CSF2RA ABCB1 GP2 GUK1 ATG7 CRKL NQO2 FDFT1 SAA2 ENGASE ABCA7 HSPA1A
NEGR1 BRWD1 CETP VPS11 GADD45A DYNLRB1 CXCR1 CACNA1H CPM CSN3 PCYT1A HHAT PABPC4 IL17RC NET1 MAPK11 TSPAN3 ARRB1 EDIL3 ARAP3 PBK PGK1 VPS25 ERAP1 CSPP1
AKIP1 SH2D3A IL33 SLC25A16 LEP ADGRL4 PSMA6 LPAL2 KLK8 HDAC8 RHOV CACNA1G FLOT1 IL10RA IL15 PLIN3 MYDGF SIK1 PRKDC STAP2 CSNK2A1 SPHK1 ZNF202 PAPOLB NPRL3
NLRC4 TNFSF10 RAPGEF4 CDKN2D RNF17 STUB1 MRPL13 CYP1B1 RPL27A MRPL58 SDC3 LMAN2 MARK3 MZF1 COPE RB1 SMC6 ANXA2 LMNA DCP2 ARRB2 ZNF675 NOTCH1 GPR84 RASD1
RETN
